H3K79me2 H1
Homo sapiens, Enrichr library Epigenomics Roadmap HM ChIP-seq

Set type: genes marked by a histone modification in a cell type, from ChIP-seq
Resource: http://www.roadmapepigenomics.org/

Genes (903):
AAMP, ABCC5, ABCE1, ACAA1, ACACA, ACAD10, ACAD11, ACAD8, ACAT2, ACOT8, ACTB, ACVR1B, ACY3, ADAT2, ADHFE1, ADIPOR1, ADK, ADSL, AFG2B, AFG3L1P, AFMID, AIMP1, AKTIP, ALDH1B1, ALDH6A1,
ALG1, ALG1L2, ALG2, ALG8, ANAPC1, ANAPC13, ANAPC16, ANGEL1, ANKRA2, ANKRD42, AP3M1, AP3S1, AP4M1, APBB3, APEX1, ARHGEF19, ARL16, ARSK, ASCC1, ASNSD1, ATAD1, ATAD5, ATF4, ATG12, ATP13A2,
ATP6V0A2, ATP6V1D, ATP8B2, ATPAF2, ATR, ATXN7, ATXN7L1, B9D1, BAG1, BCAR3, BCCIP, BDP1, BET1L, BLMH, BMP2, BMS1, BOLA3, BRAP, BRCA1, BRD8, BRD9, BRK1, BSDC1, BTF3, BTG1,
BUB1, BUD31, C2CD2L, CABIN1, CACNB1, CACNG8, CADM3, CAPN10, CBR1, CBS, CBX3, CBX5, CCDC138, CCDC25, CCDC43, CCDC59, CCNK, CCT5, CCT6A, CD24, CD55, CD7, CDC26, CDCA5, CDH24,
CDK5RAP2, CDKN2AIP, CEACAM20, CEBPZ, CENPK, CENPQ, CEP63, CEP78, CEP95, CHAC2, CHAMP1, CHCHD1, CHCHD4, CHML, CHMP1A, CHMP5, CHRM4, CHUK, CISD2, CITED2, CKS1B, CLN5, CLN6, CLPTM1L, CNOT7,
COA5, COL6A1, COPA, COPS7B, COQ4, COX7C, CPSF7, CRIPT, CRLF2, CSF2RA, CST11, CSTF2T, CTDNEP1, CWC27, CXCL12, CXCR6, DBI, DBNDD1, DCAF17, DCP1A, DCPS, DCTN4, DCTN5, DDA1, DDB2,
DDX1, DDX18, DDX19A, DDX31, DDX5, DDX51, DDX52, DDX54, DDX55, DHX38, DLAT, DNAJA1, DNAJB11, DNAJC7, DNAJC8, DNTTIP1, DOLK, DPH3, DPH3P1, DPH5, DPP8, DPY19L3, DR1, DRG1, DROSHA,
DSP, DUSP3, DUSP6, DVL2, DYNLL1, EAPP, ECT2, EDF1, EEF1G, EID1, EIF2A, EIF2B1, EIF2S1, EIF4A3, EIF5, ELP2, EME1, EME2, ERI1, ESF1, ETV3, EXOC3L1, EXOC7, EXOC8, EXOSC2,
EXOSC3, EXOSC4, EXOSC7, EXOSC9, EXTL2, EYA3, FABP1, FABP3, FABP5, FABP5P3, FAHD1, FAM162A, FAM91A1, FANCD2, FAU, FBXL18, FBXL6, FBXO10, FBXO21, FBXO41, FFAR2, FGFBP3, FGFR1OP2, FIS1, FKBP15,
FKBP1B, FKBP4, FLII, FLVCR1, FOXA3, FOXH1, FOXRED1, GALNT14, GANAB, GAS5, GCC2, GDE1, GFM2, GLA, GLOD4, GLT8D1, GLTP, GNL3, GOLT1B, GOT1, GPATCH3, GPN3, GPR137C, GPS1, GRAMD1A,
GRAMD1B, GRM4, GSTP1, GSTZ1, GTF2H3, GTF3C4, GTPBP1, GUSB, HAGH, HAUS8, HEBP1, HECTD1, HECTD3, HELQ, HGS, HMGA1, HMGA2, HMGB1, HMGB2, HMGXB4, HMMR, HNRNPA1, HNRNPA1L2, HNRNPA1L3, HNRNPA2B1,
HNRNPAB, HNRNPH2, HNRNPUL2, HOOK3, HPDL, HS2ST1, HSDL2, HSPA13, HSPA5, HSPA8, HSPD1, HSPE1, ID2, IFITM1, IFITM3, IFNK, IFT122, IFT20, IFT25, ING1, INHBE, IRF2BPL, IRF6, ISCA2, ISY1,
ISY1-RAB43, JKAMP, JMJD1C, JRK, KCNQ2, KDM2B, KDSR, KIAA0586, KIAA0825, KIAA1143, KIF13A, KIF15, KIF20A, KIF5A, KIN, KLHDC3, KLHL28, KRCC1, KRT18, KRT19, LAMTOR2, LARP7, LGMN, LIAS, LIN52,
LLPH, LMF2, LOXL2, LPCAT4, LPIN1, LRFN3, LRR1, LRRC23, LRRC41, LRRC42, LSG1, LSM3, LTN1, LYAR, LYSMD1, M6PR, MAD2L1BP, MAF1, MALAT1, MAP1S, MAP2K6, MAP3K12, MAP3K13, MAP3K9, MAPK7,
MARCKS, MAT2A, MAVS, MBD4, MBTD1, MCEE, MCM3AP, MCM7, MCM8, MCRS1, MEA1, MED19, MED31, MED8, METTL17, METTL4, MFAP2, MFF, MFSD11, MGAT2, MIB2, MIR124-1, MIR16-2, MIR17, MIR183,
MIR18A, MIR19A, MIR19B1, MIR20A, MIR324, MIR365A, MIR92A1, MIR96, MIRLET7I, MLST8, MMP15, MOAP1, MORC2, MPHOSPH10, MREG, MRFAP1, MRFAP1L1, MRM1, MRPL12, MRPL13, MRPL17, MRPL18, MRPL27, MRPL32, MRPL43,
MRPL46, MRPL47, MRPL49, MRPS11, MRPS12, MRPS18C, MRPS34, MRRF, MTBP, MTF1, MTHFD2L, MTOR, MTRF1L, MTX3, MYD88, MYO19, MYO9A, MYO9B, MYSM1, MZT2A, MZT2B, NANP, NAT9, NCAPG, NCAPH2,
NCBP1, NCK1, NCSTN, NDC80, NDOR1, NDUFA10, NDUFA3, NDUFB11, NDUFB5, NDUFS1, NDUFS8, NECAP1, NEDD8, NEK4, NEK9, NEMF, NEURL4, NHLRC2, NHSL3, NKIRAS1, NKIRAS2, NLE1, NOC4L, NOL7, NOP10,
NRIP3, NSA2, NSMCE2, NT5DC2, NUCLEOLIN, NUDC, NUDCD2, NUF2, NUFIP1, NUP107, NUP188, NUP214, NUP50, NUP85, NUP88, OAZ1, OFD1, ORC2, ORMDL3, OSBPL11, OSGEP, OXNAD1, P4HA3, PA2G4, PAF1,
PAK1, PAK1IP1, PARP6, PATL1, PBRM1, PCDHGB7, PCNT, PCSK9, PDAP1, PDCD11, PDCD2, PDK1, PDRG1, PEBP1, PEG10, PEMT, PEX3, PEX5, PFAS, PHLDA1, PHLDA3, PIGF, PIGG, PIGP, PIGW,
PIM1, PIP4K2C, PITHD1, PITPNB, PKDCC, PLCB2, PLD3, PLSCR1, PLXNA1, PNKD, PNN, PNO1, PNRC2, POFUT4, POLA2, POLDIP3, POLH, POLK, POLR1A, POLR1C, POLR2M, POMP, POMT2, POP1, POP7,
POU6F1, PPIA, PPP2R3C, PPP2R5D, PPP3CB, PPT1, PPWD1, PRDM2, PRDX6, PRLH, PRLR, PRMT5, PRMT7, PRPF4, PRPF8, PRSS48, PSMA2, PSMA4, PSMB4, PSMB5, PSMC1, PSMC6, PSMD13, PSMD2, PSMD5,
PSMD6, PSMD7, PSME3, PSPC1, PSPH, PTCD3, PTMA, PTPN23, PUS3, PUSL1, PWP1, PYCR2, PYGO2, QDPR, RAB22A, RAB2B, RAB34, RAB5B, RAD17, RAD51AP1, RANBP1, RANGAP1, RARG, RBBP4, RBFA,
RBM10, RBM28, RBM4, RBM7, RCC1, RCOR2, RDH14, RECQL, REV3L, RFC2, RFC4, RFNG, RFXANK, RGS5, RIMS2, RIN2, RNASE13, RNASEK, RNF139, RNF170, RNF25, RNF31, RNF7, RPAIN, RPF2,
RPL10A, RPL13, RPL13A, RPL14, RPL15, RPL17, RPL18, RPL22, RPL22L1, RPL23A, RPL24, RPL26, RPL26L1, RPL27A, RPL28, RPL29, RPL30, RPL31, RPL36, RPL4, RPL7, RPL8, RPL9, RPP30, RPS12,
RPS13, RPS21, RPS26, RPS26P11, RPS27, RPS27A, RPS3A, RPS6, RPUSD2, RRN3, RRN3P2, RRP12, RSL1D1, RSPRY1, RUVBL1, SAMM50, SARS2, SBNO1, SCGB3A2, SCN5A, SCNM1, SCNN1A, SDHD, SEC13, SEC23A,
SEC61B, SECISBP2, SEMA4C, SENP2, SERP1, SERPINB9, SERPING1, SETD3, SFT2D2, SGCE, SH3BP1, SHANK3, SHARPIN, SHC1, SHISA2, SHMT2, SLC13A3, SLC1A5, SLC20A1, SLC25A3, SLC30A9, SLC31A1, SLC33A1, SLC35A4, SLC38A12,
SLC39A6, SLC4A1AP, SLC4A8, SLC5A6, SLC7A6OS, SMARCE1, SMPDL3B, SNAPC4, SNHG15, SNHG3, SNHG6, SNHG7, SNORA64, SNORD32A, SNORD61, SNORD82, SNRNP200, SNX17, SNX19, SNX32, SOCS1, SOX2, SOX21, SPATA2, SPCS1,
SPECC1L, SPG7, SPHK2, SPRR1A, SPRY2, SPTBN2, SREK1IP1, SRGAP1, SRM, SRP14, SRP19, SRP54, SRP72, SRP9, SRSF11, SRSF2, SRSF9, SS18L1, SSR4, SSTR4, STAMBP, STIP1, STK17B, STK36, STK38,
STK4, SUDS3, SUGT1, SUPT7L, SYF2, SZT2, TADA2A, TAF10, TAF1D, TAF7, TAGLN, TARDBP, TBCCD1, TBCE, TBCEL, TBCK, TCP1, TEC, TELO2, TERF2IP, TFIP11, TGIF2, TGS1, THOC1, THUMPD2,
THYN1, TIMM44, TIMM8B, TIMM9, TK1, TLN2, TMED2, TMED7, TMED7-TICAM2, TMEM109, TMEM123, TMEM126B, TMEM147, TMEM150A, TMEM18, TMEM203, TMEM208, TMEM39A, TMEM43, TMEM68, TMF1, TMSB4X, TMX2, TMX3, TOE1,
TOMM5, TOP2A, TOP3A, TPD52, TPM1, TPR, TPT1, TPT1P8, TRAPPC12, TRAPPC2, TRAPPC5, TRIML2, TRIP11, TRIP13, TRMT2A, TRMT6, TRMT61A, TRRAP, TRUB2, TSEN15, TSLIG1, TSN, TSPAN17, TSPYL4, TSTD2,
TTC3, TTC9C, TTF1, TTLL5, TTYH1, TUBB2B, TUBB4B, TUBGCP4, TUBGCP6, TUFM, TUG1, TUT1, TWF2, TXNDC16, TYMS, TYW5, UBE2B, UBE2C, UBE2D3, UBE2H, UBE2M, UBE2QL1, UBLCP1, UBQLN4, UCP2,
UEVLD, UGDH, UGGT2, UNC50, UNC93A, UQCR10, UQCRC2, UQCRH, UQCRHL, UQCRQ, UROD, UROS, USP16, USP3, USPL1, UTP15, UTP18, UTP20, VAMP3, VCF1, VCPIP1, VPS37A, VPS37B, VSNL1, WDR26,
WDR5B, WDR62, WDR83OS, WFDC3, XBP1, XPC, XPO5, XRCC6, XRN2, XTBD1, YBEY, YIPF3, YME1L1, YOD1, YY1, ZBED5, ZBTB37, ZBTB49, ZCCHC9, ZDHHC3, ZFAND1, ZFAND2A, ZFC3H1, ZFP36L2, ZFP91,
ZFPL1, ZFYVE27, ZIC3, ZKSCAN3, ZKSCAN4, ZMAT2, ZMAT5, ZMYND11, ZNF2, ZNF213, ZNF23, ZNF236, ZNF274, ZNF287, ZNF398, ZNF420, ZNF483, ZNF486, ZNF506, ZNF526, ZNF622, ZNF667, ZNF679, ZNF722, ZNF735,
ZSCAN29, ZSWIM3, ZWILCH
